regulation of neuronal signal transduction (GO:1902847)
Mus musculus, miEAA, GO Annotations indirect mature

microRNAs (2):
- mmu-miR-15a-5p
- mmu-miR-301b-3p
